Organism: Homo sapiens
Source: Gene Ontology annotations
Aspect: cellular component
Evidence codes: IDA direct assay; IMP mutant phenotype; IPI physical interaction

Genes annotated directly (2):
- CDKN1A (cyclin dependent kinase inhibitor 1A): is active in, IPI with PCNA PMID:11463845 | part of, IMP PMID:11595739; IDA PMID:18794347
- PCNA (proliferating cell nuclear antigen): part of, IDA PMID:11595739; IDA PMID:18794347

GO term: PCNA-p21 complex
A protein complex that contains the cyclin-dependent protein kinase inhibitor p21WAF1/CIP1 bound to PCNA; formation of the complex inhibits DNA replication.
Identifier: GO:0070557
Parent terms: is a nuclear protein-containing complex
